# HP_ABNORMAL_EMOTIONAL_STATE

Organism: Homo sapiens
Source: MSigDB 2026.2.Hs, Human Phenotype Ontology

Abnormal emotional state. A disturbance in the experience or expression of emotion, characterized by alterations in valence, intensity, frequency, or duration. It may also involve emotional responses that are mismatched, exaggerated, or incongruent relative to internal expectations or external contextual stimuli, such as experiencing negative affect in response to neutral or positive events. [PMID:35461985, PMID:37925091]

Members (687):
WHRN, DARS1, DNAJC13, TNFSF4, ADNP, CRH, KCNJ2, CST3, LSM11, NPHS2, RPS20, ELN, MPV17, MT-ND4, MYORG, TOR1A, GSN, MYO1E, CTCF, MOG, CLRN1, SGSM3, SEMA4D, NR1H4, TBK1,
FEM1B, CACNA1H, TP53, ASL, IFIH1, GABRG2, FXN, ABCB4, TRMU, AVP, SEMA4A, SPP1, JAZF1, PTRHD1, SLC25A4, PROKR2, ENPP1, SCAPER, CEACAM3, CACNA1G, LRRC7, USP48, NCF1, UBA5, TK2,
RELN, CHEK2, HARS1, SLC2A1, GLT8D1, PDGFRB, ABCB7, KCTD17, EFHC1, DAO, EMP2, AIP, SPAST, NOTCH3, TBX1, METTL27, FOCAD, VAPB, ACOX1, JAM2, LMO1, CAMK2B, TCN2, FRYL, IRF5,
CHD8, TARDBP, NDUFS1, TBC1D7, GCSH, OTC, ASPA, GRIA4, ABCC6, PSAP, FDFT1, SERPINA1, MT-TW, LZTFL1, SAMHD1, LAMB1, ARVCF, C4A, PHGDH, DEPDC5, CLN8, DNAJC30, ATXN2, FA2H, TACR3,
SGCE, PLP1, FKBP5, IMPDH2, CACHD1, NAXD, CSF1R, UQCRC1, MKKS, SLC25A20, SPINK5, USH1C, GDAP2, DPAGT1, PFN1, MLH1, SLC6A4, GALT, CRIPTO, TTC19, FDXR, DPYD, ERBB4, MSH6, SDCCAG8,
PAH, FCGR2B, SHH, TRANK1, SLC1A2, KLRC4, KISS1, CFAP410, HLA-B, ERAP1, UCHL1, NR4A2, SLC26A9, C1S, CD4, TSEN15, TET3, BBS4, NR3C1, FOXG1, HMBS, ATP7B, GRIN2A, AP1G1, MED12,
SLC46A1, MT-TL2, DGUOK, CARS1, ALPL, GABRB3, MT-TH, RRM2B, GCLC, POLE, CLCN4, GNAS, POGZ, P2RY11, SNCAIP, TNIP1, STAT4, GUK1, PODXL, FIG4, AP2S1, CTNNB1, SLC1A4, P4HA2, INF2,
SPOUT1, QDPR, CABP4, UFD1, VPS50, GNA11, RNASEH2A, CCNF, TWNK, ATXN10, NPAT, ADH1C, LIMK1, SCARB2, VCP, ASS1, MDGA2, MATR3, NPHS1, MT-CO2, DNASE1, CTLA4, TAF15, KDM1A, ANKFY1,
BLK, ABCC8, CHCHD10, MEFV, APOL1, MT-ND6, FGF8, MST1, CACNA1I, USP8, ALK, FOXRED1, ASNS, NRCAM, CHRNA2, XK, ST3GAL3, MEN1, CLCA4, SPTBN1, TRMT5, HNRNPA1, PDZD7, STAG2, PRF1,
KCNT1, POLG, HTT, MSL2, SDHA, SUCLA2, RPS6KC1, WT1, MTHFS, SCLT1, BRCA2, FCGR3B, GCDH, SLC2A3, HTR2A, PCDH15, NUP107, TREM2, SDHB, TCF4, GNRHR, CDH23, CACNA1A, NUP133, AR,
HBB, MED23, SOD1, GBA1, ADAR, MYCN, CYP27B1, CR2, RRM1, GRN, PTPN22, DNAJC5, FLT4, GLRX5, TRHR, ESPN, HLA-DQB1, DCX, NHLH2, MT-CO3, LAMA5, ARV1, GPR35, TRIM32, ATXN3,
ETS1, ARHGAP24, PRKAR1A, HSPG2, EDNRA, PLPBP, SLC39A14, MKS1, SMARCB1, AFG3L2, PCBD1, PRPH, CDKN1B, GNRH1, MUTYH, OSTM1, PARK7, ITPR1, ADA2, NUP160, TMEM237, CFTR, CHD7, NUP85, CBS,
TBP, BMPR1A, GLDC, PHOX2B, POLD1, ITPA, NSMF, SMPD1, ARMC5, WDPCP, ATXN8, BBS9, YIF1B, GAS1, UBQLN2, IL12A, ANLN, MSTO1, UNC13A, SYNGAP1, SLC6A1, NEK1, DUSP6, PI4K2A, ZNRF3,
NPHP1, PER3, TRPC6, ARHGDIA, SIX3, PTS, MMP1, MOCS2, PTPRO, TLR4, MT-TF, POLR1A, ALAD, PPP2R5C, GTF2I, SLC7A6OS, GYS2, FUS, DISP1, SEC24C, ALG9, CEP78, TPH2, SCN1A, MAN2B1,
BBS1, NODAL, GTF2IRD2, SYNJ1, PPP2R2B, MT-TS2, CYP2R1, SLC39A4, EIF4G1, COX18, EIF4H, DAAM2, IFT172, TMEM270, CCR1, PMS2, SLC6A3, PDGFB, CLP1, THOC2, HIRA, WFS1, C4B, PROK2, MT-TQ,
RAB3A, TSC2, WARS2, CD2AP, LIN28B, JMJD1C, GTF2IRD1, AOPEP, PMS1, PYGL, ARL6, YWHAZ, FMO3, BAZ1B, FBP1, SEPSECS, TERT, CHMP2B, MAU2, FGFR1, STX16, DCTN4, TTI2, DNAJC6, GLA,
TBC1D8B, NAA10, CISD2, ATP9A, ARSA, KISS1R, COQ8B, CEACAM6, ASAH1, PRKACA, NTRK1, GCH1, COQ2, TBL2, SLC25A19, RREB1, UFC1, COL4A3, USH2A, ATP1A3, UBE2L3, ARHGEF15, STIL, INPP4A, ABCB11,
IFNG, HLA-DRB1, RAB32, CLN6, HS6ST1, RNU7-1, ST3GAL5, PTCH1, PIK3CA, C9orf72, TREX1, SLC16A2, PINK1, TOP3A, VPS13C, NAA60, TNFAIP3, MAPK1, BBS2, PRNP, MT-TL1, FAS, ATRX, PLA2G6, SDHAF1,
VPS53, SDHD, MICAL1, MSH2, PLCH1, ADGRV1, GPRC5B, RFC2, CASR, USH1G, ATM, STX1A, MT-TS1, GP1BB, ATP5F1A, MCCC1, KRAS, HACE1, AMACR, FAM177A1, BUD23, KDM6B, TBC1D24, MYO7A, XPR1,
PPT1, ACTN4, ALDH7A1, ANG, TLR7, TAFAZZIN, STUB1, DDC, CAMK2A, GABRA1, CTSA, PER2, HFE, NDUFA6, PXK, SPRY4, GPR101, SCN8A, CHRNB2, KANK2, ATP13A2, FOXH1, BBIP1, IFT74, PDCD1,
ZIC2, TM2D3, SLC9A3, MIF, IRAK1, COMT, CEP19, SLC20A2, EMX2, NDP, SQSTM1, ALDH4A1, BCS1L, IL12A-AS1, TGIF1, NDUFA2, NUP205, ATXN8OS, COG4, NEXMIF, NEFH, JPH3, SLC19A3, UBAC2, AMPD2,
BBS12, CRKL, TGFB1, MAPT, EPCAM, BRAF, CTSH, AARS2, HTRA1, DLL1, KCNN4, MT-CO1, TTC8, ZNF365, GIGYF2, PTH, IGHG1, BBS7, RNU2-2, HLCS, BCR, HLA-DQA1, MT-TN, DNA2, CLIP2,
TSC1, ATP2A2, MAMLD1, IBA57, SRPX2, RNF13, NUP93, CPS1, AVIL, MAPK10, SLC25A13, CHRNA4, NHLRC1, SLC6A14, IFT27, LRP12, COASY, AIFM1, BBS10, VPS13A, PDE11A, IL10, MAGI2, CRB2, PSMD12,
ATP8B1, DRD2, GAPVD1, C1R, CFAP418, POLG2, HIKESHI, EXOSC8, LRRK2, CEP290, PRKN, MT-ATP6, GLI2, EHMT1, RPS6KA3, RNASEH2B, FGF17, HMOX1, ANXA11, MT-ND5, FGF14, IDUA, TSHB, BBS5, JRK,
OPTN, NUP37, EXOC8, WAS, AP2M1, KIAA0319L, LAMP2, HTRA2, SPR, CUX2, KMT2B, ARSG, TYROBP, ZFX, OCRL, IFNGR1, CDON, VPS35, FMR1, PDHA1, MT-ND1, BANK1, CDKN2B, IL23R, FBP2,
CTSF, DCTN1, PLCE1, NDUFAF4, PYCR2, CYP27A1, NSDHL, PSEN1, GSTM3, SLC11A1, WDR11, TH, AVPR2, COL7A1, CHD2, PTPA, TMEM106B, ARG1, IRF4, SLC25A1, PRRT2, PRKCG, NIT1, NAXE, VDR,
HCRT, PPFIA3, SMC1A, MECP2, MT-TT, NACC1, GLE1, GALC, ABCA7, ITGAM, SNCA, CDKN2A, AQP2, CPOX, VPS37D, LGI1, TSPOAP1, TAC3, TDO2, CEP85L, CHCHD2, PANK2, UGGT1, FKBP6, NFIX,
NAA20, TGFBR2, DNMT1, HIBCH, ASH1L, C19orf12, RNASEH2C, EPM2A, PAX2, CPLX1, RNU4-2, DNM1

Exact source: HP:0100851
